# Upper limb asymmetry

Organism: Homo sapiens
Source: DisGeNET, all sources
Class: Anatomical Abnormality

Score 0.1 to 0.3 (9):
ACTB, AKT1, HOXD13, PTEN, PTHLH, MAPRE2, AGGF1, PORCN, TUBB

UMLS: C4022024
